Equid herpesvirus type 2 strain 86/87: curated Gene Ontology annotations
Source: UniProt-GOA
Evidence codes: IDA direct assay; IPI physical interaction; ISS sequence or structural similarity

host cell Golgi apparatus (cellular component, GO:0044177)
- 55 (Tegument protein UL51 homolog): located in, ISS

host cell cytoplasm (cellular component, GO:0030430)
- 55: located in, ISS

host cell plasma membrane (cellular component, GO:0020002)
- E10 (CARD domain-containing protein E10): located in, IDA PMID:11238466

viral tegument (cellular component, GO:0019033)
- 55: located in, ISS

symbiont-mediated activation of host NF-kappaB cascade (biological process, GO:0085033)
- E10: involved in, IDA PMID:10187771; involved in, IDA PMID:11238466

protein binding (molecular function, GO:0005515)
- E10: enables, IPI with UniProtKB:O95999 PMID:10187771; enables, IPI with UniProtKB:Q9Z0H7 PMID:10187771; enables, IPI with UniProtKB:Q9Y4K3 PMID:11238466
